GO term: vacuolar proton-transporting V-type ATPase, V0 domain
Species: Candida parapsilosis CDC317
Database: Gene Ontology annotations
Description: The V0 domain of a proton-transporting V-type ATPase found in the vacuolar membrane.
Identifier: GO:0000220
Synonyms: vacuolar hydrogen ion-transporting ATPase V0 domain
Parent terms: is a proton-transporting V-type ATPase, V0 domain; part of vacuolar proton-transporting V-type ATPase complex
Aspect: cellular component
Evidence codes: IEA electronic annotation

Genes annotated directly (1):
- STV1 (Stv1p): part of, IEA
